xanthosine biosynthetic process
Arabidopsis thaliana, Gene Ontology annotations

The chemical reactions and pathways resulting in the formation of xanthosine.

Identifier: GO:1903229
Synonyms: xanthosine anabolism; xanthosine biosynthesis; xanthosine formation; xanthosine synthesis
Parent terms: is a purine ribonucleoside biosynthetic process
Aspect: biological process
Evidence codes: IDA direct assay

Genes annotated directly (1):
- AT2G32150 (Haloacid dehalogenase-like hydrolase (HAD) superfamily protein): involved in, IDA PMID:34824243
